Gene list: myelination in peripheral nervous system
Species: Homo sapiens
Database: Harmonizome dataset GO Biological Process Annotations 2025
Description: The process in which neuronal axons and dendrites become coated with a segmented lipid-rich sheath (myelin) to enable faster and more energetically efficient conduction of electrical impulses. The sheath is formed by the cell membranes of Schwann cells in the peripheral nervous system. Adjacent myelin segments are separated by a non-myelinated stretch of axon called a node of Ranvier. (Gene Ontology, GO_0022011)
Link: http://amigo.geneontology.org/amigo/term/GO:0022011
Set type: biological process
Association: gene-biological process associations from curated gene annotations
Measurement: association by literature curation

Genes (13):
ADGRG6, NF1, MYOC, LGI4, SOD1, PRX, PARD3, SIRT2, CNTNAP1, ARHGEF10, NCMAP, SKI, DICER1
